Gene list: TG(20:0/20:2n6/22:6(4Z,7Z,10Z,13Z,16Z,19Z))
Species: Homo sapiens
Database: Harmonizome dataset HMDB Metabolites of Enzymes
Link: http://www.hmdb.ca/metabolites/HMDB45943
Set type: metabolite
Association: protein-metabolite associations by manual literature curation
Measurement: association by literature curation

Genes (34):
- PNLIPRP2 (pancreatic lipase related protein 2 (gene/pseudogene))
- MOGAT1 (monoacylglycerol O-acyltransferase 1)
- LIPF (lipase F, gastric type)
- PNLIP (pancreatic lipase)
- CEL (carboxyl ester lipase)
- APOA1 (apolipoprotein A1)
- CPT1B (carnitine palmitoyltransferase 1B)
- MOGAT2 (monoacylglycerol O-acyltransferase 2)
- PLB1 (phospholipase B1)
- PNLIPRP1 (pancreatic lipase related protein 1)
- PNPLA4 (patatin like domain 4, phospholipase and triacylglycerol lipase)
- LIPA (lipase A, lysosomal acid type)
- APOA5 (apolipoprotein A5)
- SLC27A1 (solute carrier family 27 member 1)
- APOA4 (apolipoprotein A4)
- DGAT1 (diacylglycerol O-acyltransferase 1)
- LIPE (lipase E, hormone sensitive type)
- MTTP (microsomal triglyceride transfer protein)
- P4HB (prolyl 4-hydroxylase subunit beta)
- LIPC (lipase C, hepatic type)
- CES1 (carboxylesterase 1)
- APOE (apolipoprotein E)
- CETP (cholesteryl ester transfer protein)
- LIPG (lipase G, endothelial type)
- LPL (lipoprotein lipase)
- CPT1A (carnitine palmitoyltransferase 1A)
- MOGAT3 (monoacylglycerol O-acyltransferase 3)
- APOB (apolipoprotein B)
- APOC3 (apolipoprotein C3)
- MGLL (monoglyceride lipase)
- CPT2 (carnitine palmitoyltransferase 2)
- CD36 (CD36 molecule (CD36 blood group))
- DGAT2 (diacylglycerol O-acyltransferase 2)
- PNPLA3 (patatin like domain 3, 1-acylglycerol-3-phosphate O-acyltransferase)
